Organism: Homo sapiens
Source: Enrichr library DisGeNET
Set type: genes associated with a disease
Resource: https://www.disgenet.org

Genes (62):
IGHD1-14, LEP, SLC25A21, NEDD4, ODC1, HSPA9, PPP2R2B, RETN, ZNF273, TLR4, CD59, FASN, SST, VDR, EEF2, EIF2S2, SCN4A, TNF, SHBG, APOA1, ATF6, MBNL1, SFRP4, CASR, GHRL,
IDE, SLC30A8, POU2F1, RAN, INSR, CELF1, APOB, EIF2S3, EIF2S1, AR, CCT3, ATXN10, HP, TNFRSF1B, CNBP, GAA, ECH1, MT1A, EEF1A2, DIO2, SLC22A1, FXN, DMPK, BEAN1, RAD23B,
ADRB3, PPARA, LPL, NKX2-5, TK2, HSPD1, PTPN1, TRPM6, HSPA14, MTMR1, CLCN1, SLC30A10

Set: Dystrophia myotonica 2
